symporter activity
Mus musculus, Gene Ontology annotations

Enables the active transport of a solute across a membrane by a mechanism whereby two or more species are transported together in the same direction in a tightly coupled process not directly linked to a form of energy other than chemiosmotic energy.

Identifier: GO:0015293
Parent terms: is a secondary active transmembrane transporter activity
Child terms with annotated genes: solute:monoatomic cation symporter activity (123)
Aspect: molecular function
Evidence codes: IDA direct assay; IEA electronic annotation; IMP mutant phenotype; ISO sequence orthology

Genes annotated directly (5):
- Mfsd2a (MFSD2 lysolipid transporter A, lysophospholipid): enables, IMP PMID:24828044; IEA
- Slc16a7 (solute carrier family 16 (monocarboxylic acid transporters), member 7): enables, IDA PMID:21792931; ISO; IEA
- Slc5a5 (solute carrier family 5 (sodium iodide symporter), member 5): enables, IDA PMID:11431151
- Slc4a4 (solute carrier family 4 (anion exchanger), member 4): enables, ISO
- Slc46a1 (solute carrier family 46, member 1): enables, IEA; ISO

Genes annotated directly: enables, IEA (10):
- Slc1a4 (solute carrier family 1 (glutamate/neutral amino acid transporter), member 4)
- Slc1a6 (solute carrier family 1 (high affinity aspartate/glutamate transporter), member 6)
- Slc1a2 (solute carrier family 1 (glial high affinity glutamate transporter), member 2)
- Slc16a1 (solute carrier family 16 (monocarboxylic acid transporters), member 1)
- Slc1a3 (solute carrier family 1 (glial high affinity glutamate transporter), member 3)
- Slc1a5 (solute carrier family 1 (neutral amino acid transporter), member 5)
- Mfsd12 (major facilitator superfamily domain containing 12)
- Slc1a1 (solute carrier family 1 (neuronal/epithelial high affinity glutamate transporter, system Xag), member 1)
- Mfsd2b (MFSD2 lysolipid transporter B, sphingolipid)
- Slc1a7 (solute carrier family 1 (glutamate transporter), member 7)

Further genes annotated to more specific terms (113):
- Slc5a1 (solute carrier family 5 (sodium/glucose cotransporter), member 1)
- Slc17a5 (solute carrier family 17 (anion/sugar transporter), member 5)
- Slc11a2 (solute carrier family 11 (proton-coupled divalent metal ion transporters), member 2)
- Slc2a13 (solute carrier family 2 (facilitated glucose transporter), member 13)
- Slc39a8 (solute carrier family 39 (metal ion transporter), member 8)
- Slc5a4b (solute carrier family 5 (neutral amino acid transporters, system A), member 4b)
- Slc38a7 (solute carrier family 38, member 7)
- Slc17a7 (solute carrier family 17 (sodium-dependent inorganic phosphate cotransporter), member 7)
- Slc13a3 (solute carrier family 13 (sodium-dependent dicarboxylate transporter), member 3)
- Slc28a2 (solute carrier family 28 (sodium-coupled nucleoside transporter), member 2)
- Slc4a10 (solute carrier family 4, sodium bicarbonate cotransporter-like, member 10)
- Slc18a1 (solute carrier family 18 (vesicular monoamine), member 1)
- Slc39a6 (solute carrier family 39 (metal ion transporter), member 6)
- Slc15a2 (solute carrier family 15 (H+/peptide transporter), member 2)
- Slc12a1 (solute carrier family 12, member 1)
- Slc34a2 (solute carrier family 34 (sodium phosphate), member 2)
- Slc13a1 (solute carrier family 13 (sodium/sulfate symporters), member 1)
- Slc39a4 (solute carrier family 39 (zinc transporter), member 4)
- Slc12a3 (solute carrier family 12, member 3)
- Slc39a10 (solute carrier family 39 (zinc transporter), member 10)
- Slc20a2 (solute carrier family 20, member 2)
- Slc6a12 (solute carrier family 6 (neurotransmitter transporter, betaine/GABA), member 12)
- Slc12a5 (solute carrier family 12, member 5)
- Slc28a1 (solute carrier family 28 (sodium-coupled nucleoside transporter), member 1)
- Slc6a19 (solute carrier family 6 (neurotransmitter transporter), member 19)
- Slc6a6 (solute carrier family 6 (neurotransmitter transporter, taurine), member 6)
- Slc25a18 (solute carrier family 25 (mitochondrial carrier), member 18)
- Slc17a8 (solute carrier family 17 (sodium-dependent inorganic phosphate cotransporter), member 8)
- Slc6a14 (solute carrier family 6 (neurotransmitter transporter), member 14)
- Slc6a18 (solute carrier family 6 (neurotransmitter transporter), member 18)
- Slc34a3 (solute carrier family 34 (sodium phosphate), member 3)
- Slc10a2 (solute carrier family 10, member 2)
- Slc25a22 (solute carrier family 25 (mitochondrial carrier, glutamate), member 22)
- Slc12a8 (solute carrier family 12 (potassium/chloride transporters), member 8)
- Slc12a6 (solute carrier family 12, member 6)
- Spns1 (SPNS lysolipid transporter 1, lysophospholipid)
- Slc23a1 (solute carrier family 23 (nucleobase transporters), member 1)
- Slc6a15 (solute carrier family 6 (neurotransmitter transporter), member 15)
- Slc13a2 (solute carrier family 13 (sodium-dependent dicarboxylate transporter), member 2)
- Slc29a1 (solute carrier family 29 (nucleoside transporters), member 1)
- Slc5a6 (solute carrier family 5 (sodium-dependent vitamin transporter), member 6)
- Slc12a2 (solute carrier family 12, member 2)
- Slc4a7 (solute carrier family 4, sodium bicarbonate cotransporter, member 7)
- Slc6a5 (solute carrier family 6 (neurotransmitter transporter, glycine), member 5)
- Slc39a14 (solute carrier family 39 (zinc transporter), member 14)
- Slc36a1 (solute carrier family 36 (proton/amino acid symporter), member 1)
- Slc6a11 (solute carrier family 6 (neurotransmitter transporter, GABA), member 11)
- Slc5a10 (solute carrier family 5 (sodium/glucose cotransporter), member 10)
- Slc13a5 (solute carrier family 13 (sodium-dependent citrate transporter), member 5)
- Slc6a3 (solute carrier family 6 (neurotransmitter transporter, dopamine), member 3)
- Slc16a3 (solute carrier family 16 (monocarboxylic acid transporters), member 3)
- Slc10a3 (solute carrier family 10 (sodium/bile acid cotransporter family), member 3)
- Slc22a1 (solute carrier family 22 (organic cation transporter), member 1)
- Slc36a3 (solute carrier family 36 (proton/amino acid symporter), member 3)
- Slc39a5 (solute carrier family 39 (metal ion transporter), member 5)
- Slc38a4 (solute carrier family 38, member 4)
- Slc22a3 (solute carrier family 22 (organic cation transporter), member 3)
- Slc45a1 (solute carrier family 45, member 1)
- Slc2a4 (solute carrier family 2 (facilitated glucose transporter), member 4)
- Slc5a12 (solute carrier family 5 (sodium/glucose cotransporter), member 12)
- Slc12a4 (solute carrier family 12, member 4)
- Slc60a2c (solute carrier family 60 member 2C)
- Slc45a4 (solute carrier family 45, member 4)
- Slc20a1 (solute carrier family 20, member 1)
- Slc6a4 (solute carrier family 6 (neurotransmitter transporter, serotonin), member 4)
- Slc10a6 (solute carrier family 10 (sodium/bile acid cotransporter family), member 6)
- Slc6a20b (solute carrier family 6 (neurotransmitter transporter), member 20B)
- Slc5a2 (solute carrier family 5 (sodium/glucose cotransporter), member 2)
- Slc6a2 (solute carrier family 6 (neurotransmitter transporter, noradrenalin), member 2)
- Slc4a8 (solute carrier family 4 (anion exchanger), member 8)
- Slc13a4 (solute carrier family 13 (sodium/sulfate symporters), member 4)
- Slc38a2 (solute carrier family 38, member 2)
- Slc17a2 (solute carrier family 17 (sodium phosphate), member 2)
- Slc10a4 (solute carrier family 10 (sodium/bile acid cotransporter family), member 4)
- Slc39a12 (solute carrier family 39 (zinc transporter), member 12)
- Slc5a9 (solute carrier family 5 (sodium/glucose cotransporter), member 9)
- Slc6a20a (solute carrier family 6 (neurotransmitter transporter), member 20A)
- Slc28a3 (solute carrier family 28 (sodium-coupled nucleoside transporter), member 3)
- Slc5a3 (solute carrier family 5 (inositol transporters), member 3)
- Slc38a3 (solute carrier family 38, member 3)
- Slc4a5 (solute carrier family 4, sodium bicarbonate cotransporter, member 5)
- Slc17a4 (solute carrier family 17 (sodium phosphate), member 4)
- Slc18a2 (solute carrier family 18 (vesicular monoamine), member 2)
- Slc45a3 (solute carrier family 45, member 3)
- Slc10a5 (solute carrier family 10 (sodium/bile acid cotransporter family), member 5)
- Slc12a9 (solute carrier family 12 (potassium/chloride transporters), member 9)
- Slc6a9 (solute carrier family 6 (neurotransmitter transporter, glycine), member 9)
- Ctns (cystinosis, nephropathic)
- Slc17a1 (solute carrier family 17 (sodium phosphate), member 1)
- Slc26a11 (solute carrier family 26, member 11)
- Slc5a7 (solute carrier family 5 (choline transporter), member 7)
- Slc45a2 (solute carrier family 45, member 2)
- Slc34a1 (solute carrier family 34 (sodium phosphate), member 1)
- Slc6a1 (solute carrier family 6 (neurotransmitter transporter, GABA), member 1)
- Slc5a4a (solute carrier family 5, member 4a)
- Slc25a3 (solute carrier family 25 (mitochondrial carrier, phosphate carrier), member 3)
- Slc15a1 (solute carrier family 15 (oligopeptide transporter), member 1)
- Slc17a6 (solute carrier family 17 (sodium-dependent inorganic phosphate cotransporter), member 6)
- Slc23a2 (solute carrier family 23 (nucleobase transporters), member 2)
- Slc5a11 (solute carrier family 5 (sodium/glucose cotransporter), member 11)
- Slc6a8 (solute carrier family 6 (neurotransmitter transporter, creatine), member 8)
- Slc28a2b (solute carrier family 28 member 2b)
- Slc6a7 (solute carrier family 6 (neurotransmitter transporter, L-proline), member 7)
- Slc10a1 (solute carrier family 10 (sodium/bile acid cotransporter family), member 1)
- Slc15a4 (solute carrier family 15, member 4)
- Slc6a17 (solute carrier family 6 (neurotransmitter transporter), member 17)
- Slc12a7 (solute carrier family 12, member 7)
- Slc17a3 (solute carrier family 17 (sodium phosphate), member 3)
- Slc36a2 (solute carrier family 36 (proton/amino acid symporter), member 2)
- Slc38a1 (solute carrier family 38, member 1)
- Slc4a9 (solute carrier family 4, sodium bicarbonate cotransporter, member 9)
- Slc5a8 (solute carrier family 5 (iodide transporter), member 8)
- Slc6a13 (solute carrier family 6 (neurotransmitter transporter, GABA), member 13)
